# positive regulation of deacetylase activity

Organism: Homo sapiens
Source: Harmonizome dataset GO Biological Process Annotations 2023
Set type: biological process
Association: gene-biological process associations from curated gene annotations
Measurement: association by literature curation

Any process that activates or increases the frequency, rate or extent of deacetylase activity, the catalysis of the hydrolysis of an acetyl group or groups from a substrate molecule. (Gene Ontology, GO_0090045)

Genes (7):
- SIRT6 (sirtuin 6)
- PRKD2 (protein kinase D2)
- MAPK8 (mitogen-activated protein kinase 8)
- VEGFA (vascular endothelial growth factor A)
- C6orf89 (chromosome 6 open reading frame 89)
- PRKD1 (protein kinase D1)
- FNTA (farnesyltransferase, CAAX box, subunit alpha)

Link: http://amigo.geneontology.org/amigo/term/GO_0090045
